Organism: Rattus norvegicus
Source: Gene Ontology annotations
Aspect: cellular component
Evidence codes: IDA direct assay; IEA electronic annotation; ISO sequence orthology; ISS sequence or structural similarity

Genes annotated directly (9):
- Atp7b (ATPase copper transporting beta): located in, IDA PMID:18395099
- Cldn15 (claudin 15): located in, ISS; IEA; ISO
- Cldn19 (claudin 19): located in, ISS; IEA; ISO
- Crb3 (crumbs cell polarity complex component 3): is active in, IEA; ISO
- Ctnnb1 (catenin beta 1): located in, IDA PMID:12960056
- Lsr (lipolysis stimulated lipoprotein receptor): located in, ISS; IEA; ISO
- Luzp1 (leucine zipper protein 1): located in, ISS; ISO
- Magi3 (membrane associated guanylate kinase, WW and PDZ domain containing 3): is active in, ISO
- Patj (PATJ, crumbs cell polarity complex component): located in, ISS; ISO

Genes annotated directly: located in, ISO (18):
Actb, Afdn, Cldn10, Cldn12, Cldn16, Cldn2, Cldn20, Dsg3, F11r, Gja1, Jam2, Jam3, Map3k1, Marveld2, Ocln, Tjp1, Wwtr1, Yap1

Genes annotated directly: located in, IEA; ISO (13):
- Cldn4 (claudin 4)
- Tjp2
- Cldn18 (claudin 18)
- Ildr2 (immunoglobulin-like domain containing receptor 2)
- Cldn3 (claudin 3)
- Cldnd1 (claudin domain containing 1)
- Cldn25 (claudin 25)
- Tjp3
- Cldn11 (claudin 11)
- Epha2 (Eph receptor A2)
- Cldn1 (claudin 1)
- Cldn5 (claudin 5)
- Ildr1 (immunoglobulin-like domain containing receptor 1)

Further genes annotated to more specific terms (107):
Cyth1, Amotl2, Cyth3, Strn, Ect2, Cgn, Pard6g, Pard6a, Pard3, Usp53, Cldn34a, Sipa1l3, Rap2b, Lin7a, Frmd4b, Cldn34b4, Prkci, Mospd4, Nphp1, Cxadr, Cldn6, Apc, Magi2, Cldn14, Ccdc85c,
Traf4, Cldn24, Lin7c, Samt4, Marveld3, Mpdz, Adcyap1r1, Sh3bp1, Cldn7, Frmd4a, Cldn23, Popdc3, Wnk4, Cldn9, Mtdh, Ybx3, Prkcz, AABR07043897.1, Cdh5, Synpo, Cldn22, Cldn34b3, Cgnl1, Cdk4, Epcam,
Vasp, Rap2c, Eppk1, Arhgap17, Esam, Rpgrip1l, Frmpd2, Pard6b, Pmp22, Pard3b, Vapa, Tacstd2, Cldn34d, Arhgef2, Samt3, Lin7b, Samt1, Clmp, AABR07028615.1, Cldn34b, Dlg3, Aoc1, Fzd5, Pof1b, Ctnnd1,
Wnk3, Rab13, Tbcd, Micall2, Pals1, Ash1l, Ank3, Magi1, Mxra8, Dlg1, Tgfbr1, Jaml, Rig1, Cyth2, Amot, Mpp7, Cxadrl1, Ccnd1, Cldn34e, Cldn8, Sympk, Ubn1, Igsf5, Popdc1, Amotl1,
Rapgef2, Epb41l4b, Mapk15, Shroom2, C1qtnf5, Cldn34c4, Pdcd6ip

GO term: tight junction
A cell-cell junction that seals cells together in an epithelium in a way that prevents even small molecules from leaking from one side of the sheet to the other.
Identifier: GO:0070160
Synonyms: occluding cell junction; occluding junction
Parent terms: is a cell-cell junction
Child terms with annotated genes: bicellular tight junction (139); tricellular tight junction (4)
